histone H3K79 methyltransferase activity
Xenopus laevis, Gene Ontology annotations

Catalysis of the reaction: S-adenosyl-L-methionine + histone H3 L-lysine (position 79) = S-adenosyl-L-homocysteine + histone H3 N6-methyl-L-lysine (position 79). This reaction is the addition of a methyl group to the lysine residue at position 79 of the histone H3 protein.

Identifier: GO:0031151
Synonyms: histone H3K79 methylase activity; histone lysine N-methyltransferase activity (H3-K79 specific); histone methylase activity (H3-K79 specific); histone methyltransferase activity (H3-K79 specific); histone-H3K79 methyltransferase activity
Parent terms: is a protein-lysine N-methyltransferase activity; is a histone H3 methyltransferase activity
Child terms with annotated genes: histone H3K79 trimethyltransferase activity (2)
Aspect: molecular function
Evidence codes: IEA electronic annotation

Genes annotated directly (2):
- dot1l.L (DOT1-like histone H3K79 methyltransferase L homeolog): enables, IEA
- dot1l.S (DOT1-like histone H3K79 methyltransferase S homeolog): enables, IEA
